# Immune cell, Undefined, Melanoma

Organism: Mus musculus
Source: CellMarker 2.0
Tissue: Undefined
Condition: Melanoma

Marker genes (1):
- Ptprc (protein tyrosine phosphatase receptor type C): experiment (PMID 34261797)

Cell Ontology: CL:0000738
Papers: Low-dose targeted radionuclide therapy renders immunologically cold tumors responsive to immune checkpoint blockade. Science translational medicine 2021 (PMID 34261797)
